Organism: Rattus norvegicus
Source: Reactome, Enrichment Map gene sets
Note: members projected from human orthologs

Genes (8):
Entpd1, Entpd2, Entpd3, Entpd4, Entpd5, Entpd6, Entpd7, Entpd8

Pathway: Phosphate bond hydrolysis by NTPDase proteins
Identifier: 10186727
